# OV7

Organism: Homo sapiens
Source: Harmonizome dataset Achilles Cell Line Gene Essentiality Profiles
Set type: cell line
Association: gene-cell line associations by sensitivity of cell line to gene knockdown
Measurement: relative cell proliferation

cell line derived from ovary (Cancer Cell Line Encyclopedia)

Increased fitness (396):
HMGXB4 SNRPG DUSP22 NCBP1 RPL32 POLA1 BACH1 ILF3 KLF10 ITGB1 FGF17 ITGA9 DDX46 GYS1 MGAT3 TXNDC17 ZNF623 CNGA3 MEN1 ZNF585A RPL23A DLST DNASE2B BRD4 TMEM9
MMP28 SDHC RPL6 ACTB COPS2 WFDC10B PSMD9 PSTPIP2 ZNF222 MYBBP1A LGR6 NFKBIA CISH PLSCR4 ACVR2B FECH CALN1 PAQR6 BHMT2 SNU13 IMPG2 ZNF273 KCTD3 HNF4G IQGAP1
PLPPR2 CYP51A1 BIRC2 PCDHA8 INTS4P1 INTS4 SUPT6H AKAP3 LSM6 SNRPA1 TRRAP HCFC2 HS6ST1 RPL37 ACTL6A COX4I1 APBB1 CSF2RA ZKSCAN1 SLC12A2 KCNJ15 SLC16A9 LRP6 PPWD1 SMPDL3B
MDM2 IGF1R PAQR3 U2AF1 RNF183 TFB2M ISY1-RAB43 GFPT2 UQCRC2 STX4 TM9SF3 NR4A3 POLR2I H3-5 IRF4 PDPK1 PRDM16 STAT6 RARS1 AKAP8 DNAH5 INTS6 ZNF490 SLC6A20 CAP1
TRIM13 DIAPH2 PRKAB2 GUCY1B2 FZD4 CCL25 SUPT5H PLA2G2E IL1RAPL2 PMPCB CASP6 RPH3A CDC40 SNRPD2 EBNA1BP2 DEGS1 CYP3A4 SLC18B1 PEX5 RBM17 KRT4 SEC13 PLA2G3 CPE BCCIP
CNTRL ATP5PB RPL5 HNRNPC BCAS2 NPTX2 PDE6C ALDH1B1 RRN3 RGS1 ISY1 GMDS S100A4 SLC26A6 SLC2A3 RBM22 SBNO1 SENP5 P3H1 EIF2B4 PCDHB4 DGKQ RPS14 GPN3 PC
GGT1 EPX MBIP INTS4P2 SGIP1 WNT10B ADGRE3 SSB ZNF573 NUP160 OR6B3 BCAP29 CDA GNPNAT1 GLUL AFG3L2 RNPS1 PRPF18 PCDHA4 SENP8 RBM10 LEFTY1 PTPN6 KLRA1P RPS15A
NRF1 PRDM7 OIP5 ZNF780B SLC5A3 RBM39 SYTL2 LHX8 LSM7 LSM3 CYP17A1 UBE2J1 SNRPE KCTD10 UTP4 SNRNP200 DYNLL1 THOP1 CARM1 DDX21 IMP4 EIF3F S1PR3 FYN RGS16
RFC4 ABR ACVRL1 SMU1 GUSBP1 POFUT1 NLGN4X SP1 IKZF4 SNRPC HMGB1 ESM1 IFNA5 TMEM209 SMG1 CCT5 KDM5D CXCL2 HTRA4 GPR155 RPSA PAQR5 ZNF461 HLA-DQB2 TLE5
OTUD7A RNF24 PDE7A CAND1 DHX37 DCHS1 SKA2 CPSF3 PPP1R8 EFNA2 RPP38 EFTUD2 IFNA21 HADHB MYL12A MICU1 OR52L1 SFPQ SLC2A11 KIR3DX1 RTRAF RPSAP9 TPSD1 LMNB1 S1PR2
STAT3 ZNF557 CFLAR OPN4 RLIM APOO ZNF281 HAAO POLR3G EPS15L1 CPN1 PRKACG PLXNA1 GGPS1 EEF1D WNT7B DHX16 RPL31 SF3B4 SF3B2 PPP4R1L USF2 MLKL PDE7B RORA
PCDHA6 EIF2B3 PSMA2 LYRM7 AP3S2 GRIA2 SSH3 FGF22 ABCB7 FBXO5 NDUFB7 SLC71A2 HCN3 ANXA1 P2RX2 CLK1 ARHGAP29 GPR132 HSPA9 PSMB1 GTPBP4 ARCN1 SOD1 PLEKHG1 MECP2
DDX5 ANK1 ECE1 EIF2S2 COMT LDHB PDCD6IP APAF1 NDUFS7 PTGS2 TLX1 PAPPA KNDC1 KAT6A CRX IFNA4 LANCL2 VCP COX6A1 RPS4X POLD4 TBC1D2B PSAP FBXO17 NUAK1
ZNF197 KISS1 HNRNPK SLC34A2 VPS13B GATA4 MICAL2 NUCKS1 DDAH1 XYLT2 RGSL1 TAOK1 B3GAT3 CHRNB1 CNTFR MOCS2 ADGRG6 LMO4 INSM2 CIC HRAS RHOB KLHL4 RPS25 GGT3P
CWC22 LUC7L SF3A2 PPP4C GRSF1 IFNA7 RPGRIP1 FBXW7 ZNF16 BARHL1 PRPF38B CABP1 RSPH1 ZNF57 EIF3G CYBA ADPGK SLC22A9 SLC35E2B AGPAT3 NLN ZFP91-CNTF PCBP1 TBC1D25 OR7G2
EEF1A1 RDH8 HLA-DRB3 CPPED1 NUDT7 LENG8 PLPP1 KRT13 CASP14 SF3A1 PARP10 OLFM1 RPS8 PRPF3 ADGRD1 NEDD8 HUWE1 XIAP SLC2A5 HRG RTF1

Decreased fitness (358):
CHRNB2, NUDT6, CAPS2, KIF13B, CD4, LRFN1, PDXK, ZNF358, ETV7, RIPK1, PREX1, MDH1, ZZEF1, KDR, ACOX3, CHEK2, CELA2A, CDO1, CAMK1D, ZBTB26, FNDC3B, ANXA8L1, ABCC5, GDF15, ALG1L1P,
MDFI, IL36A, ALG1L2, CDX4, PRKY, RP1, THRB, CABP5, INMT, FBP2, UHRF2, ERVFRD-1, PSMF1, PRKX, KIF1B, GABRB2, HTR1E, DDB2, MAP3K13, TPTE, TMED6, DNAJC12, ICOS, CPB2, ZNF148,
ACSM1, PRTN3, ZBTB45, KRT5, GRM5, MAST4, ALDH9A1, IL12A, CCNB1IP1, MPL, MELK, ZNF689, PPM1G, TFDP3, INPP5D, SNX1, NRP2, RARA, KCNJ8, GPR141, TESMIN, B4GALNT4, ANP32E, RHOT2, GUCY2F,
PRDM11, PDSS1, TRPM4, SYNRG, UBE2F-SCLY, GAL, TULP3, ORM2, MSC, PPRC1, CRELD2, MED4, CRELD1, GRK5, UBE2F, ZNF275, NRDC, NDST1, POU2F3, JOSD1, ADAMTS13, KCNK4, H1-8, ADAMTS10, ANXA8,
ZNF587, NCOA3, SHOX, KCTD7, ZNF692, CHST12, C5AR1, OR4K17, POLN, SLC12A5, H2AB2, CREG1, SGPP2, SKI, FGD1, PHF1, ZNF493, SULT4A1, A2ML1, ZNF254, CST4, FBXO34, SOHLH1, BCL7C, KLHL9,
BTNL3, AXL, ERP29, TPM2, ZNF787, PPFIBP1, PIGR, AK2, ARHGEF19, ADPRH, KIR2DL4, PZP, CPAP, ZNF174, MICAL3, SLC16A6, RCOR3, IL17RB, ZNF737, HOXC8, ZNF79, CCR10, CYP2B6, ZNF347, CALML5,
POMGNT1, CRLF3, SULT1C4, KIT, SOX9, SERPINB5, SIRT3, FPGT, MBD3, DMRT1, FABP1, NEIL2, CRYAA, ADH1B, SERPINB12, RBKS, MTFMT, ST6GALNAC2, ATP6V0A4, UBXN6, HECTD1, SLC10A6, ZFYVE9, TRPM1, FDX1,
OSR2, EPHA8, SIRPA, INPP5A, ZNF77, E2F3, DBH, CCNE2, CHN1, GEN1, NMRAL1, DPYD, P3H2, TRAFD1, IGF1, CHD5, KCNB2, TRIB3, PPP1R16A, BGLAP, SAMD4B, MELTF, ITGAM, TNFSF11, DHRS13,
H2BC11, CKS2, BAG4, ZMAT2, GTF3C3, SLC16A4, PMS2, CLASRP, G2E3, OAT, FUT8, B3GNT5, TUSC2, PDF, B4GALT2, ME2, ZNF555, NUDT13, ZNF610, TNFRSF10D, ATP13A2, PRCP, KDM4C, EGR1, BCL2L11,
ADRM1, OR10S1, EYS, MUC7, LRRFIP2, MBL2, EMD, ESCO1, H2BC5, HSPA1B, SLC18A2, DEFA3, GPR183, IFNA13, TOPORS, MC5R, RAP2A, IFT54, GRINA, CNNM1, ADARB2, ZNF92, SV2B, TSKU, TNFRSF13C,
ALG5, ERVW-1, PAK2, TCF20, TMC7, SCYL3, AGPS, RNF112, SP2, SRD5A1, HPCA, IL17C, GDF11, NECTIN4, ADNP, ARHGEF3, ABHD13, DTX3L, CEBPZ, GPRC5C, VHL, IL10RB, RREB1, SMAD9, MYBL1,
OR3A1, FARS2, DCST1, NR1H3, RCN2, ZNF680, ZNF449, RHOT1, RASA1, IMMP2L, GPR160, MEF2A, CCL21, UNC5C, DNAJC10, PPP1R3A, TNS1, TRMT1, TRIP11, DTNB, NCS1, C1QBP, EN2, OPN5, TIAM1,
CBX4, FBLN1, CPT1B, ADAM29, NOXA1, CHST10, SLC30A8, H2BC14, SLC25A13, MAPKBP1, RAX, NME1-NME2, DSCAM, ARSL, SLC39A1, UIMC1, PTGR2, DMBT1, FBH1, RNF25, CTPS2, DPP3, TBC1D9B, KRT79, SLC35B4,
NCR1, H2AC6, SEMA3D, PCSK9, ADAM28, ZSCAN4, GRB2, TSPAN17, CDK2, BTF3L4, PRICKLE1, MMD2, AQP3, KLF13, LPAR2, IMPA2, PRSS33, SLC27A6, IFI30, GNAL, RPL22, GTF2A1, USP20, AKT3, DRD3,
PTGER2, RFC1, SLC9A2, COX6B2, CTRL, PTPRCAP, FPGS, H3C7
